alcoholic pancreatitis
Rattus norvegicus, Rat Genome Database disease ontology annotations

Acute or chronic INFLAMMATION of the PANCREAS due to excessive ALCOHOL DRINKING. Alcoholic pancreatitis usually presents as an acute episode but it is a chronic progressive disease in alcoholics.

Identifier: DOID:4988
Parent terms: is a pancreatitis; is a Alcohol-Related Disorders
Evidence codes: ISO sequence orthology

Genes annotated directly (6):
- Ca2 (carbonic anhydrase 2): ISO PMID:15831920
- Vwf (von Willebrand factor): ISO PMID:30214418
- Pthlh (parathyroid hormone-like hormone): ISO from CTD PMID:22280800
- Cftr (CF transmembrane conductance regulator): ISO PMID:26089335
- Ugt1a7c (UDP glucuronosyltransferase 1 family, polypeptide A7C): ISO PMID:12806614
- Cck (cholecystokinin): disease progression, ISO PMID:11185710
